tolazoline
Homo sapiens, DSigDB

Evidence: approved drug, PubChem bioassay activity

Targets (1):
- TAAR1 (trace amine associated receptor 1): Ki 1.64 uM
